# histone H1K26me2 reader activity

Organism: Canis lupus familiaris
Source: Gene Ontology annotations
Aspect: molecular function
Evidence codes: IEA electronic annotation

A histone reader that recognizes a histone H1 dimethylated at lysine 26.

Genes annotated directly (2):
- CBX1 (chromobox 1): enables, IEA
- CBX5 (chromobox 5): enables, IEA

Identifier: GO:0160268
Parent terms: is a histone H1 reader activity
